# increased number of teeth

Organism: Homo sapiens
Source: Harmonizome dataset HPO Gene-Disease Associations
Set type: phenotype
Association: gene-phenotype associations by mapping disease genes to disease phenotypes
Measurement: association by data aggregation

The presence of a supernumerary, i.e., extra, tooth or teeth. (Human Phenotype Ontology, HP_0011069)

Genes (20):
ACSL4 AMMECR1 APC BCOR C2CD3 CCBE1 DHCR7 EXT1 FAT4 FGF3 IL11RA KCNE5 NHS OFD1 PIGL RECQL4 ROR2 RUNX2 TRPS1 WNT5A

Link: http://compbio.charite.de/hpoweb/showterm?id=HP:0011069
